Relations of Homo sapiens LYPD3 in curated interaction databases, through Pathway Commons

LYPD3 interacts with AAAS (BioGRID) [PMID 26186194]; AGR2 (BioGRID) [PMID 12592373, 20888340]; AGR3 (BioGRID) [PMID 12592373]; ANLN (BioGRID) [PMID 31586073]; ARFIP2 (IntAct/BioGRID) [PMID 26186194, 28514442, 33961781]; ASPHD2 (IntAct/BioGRID) [PMID 26186194, 28514442, 33961781]; ATP11C (BioGRID) [PMID 26186194]; ATP2B4 (IntAct/BioGRID) [PMID 26186194, 28514442, 33961781]; ATR (IntAct/BioGRID) [PMID 26186194, 28514442, 33961781]; AURKA (IntAct/BioGRID) [PMID 25640309]; BAG4 (IntAct/BioGRID) [PMID 25640309]; BOD1 (IntAct/BioGRID) [PMID 26186194, 28514442, 33961781]; BORCS6 (BioGRID) [PMID 33961781]; BRAT1 (BioGRID) [PMID 26186194]; BRMS1 (IntAct/BioGRID) [PMID 25640309]; BTAF1 (BioGRID) [PMID 26186194]; BZW1 (BioGRID) [PMID 26186194]; BZW2 (IntAct/BioGRID) [PMID 26186194, 28514442, 33961781]; C2CD5 (IntAct/BioGRID) [PMID 26186194, 28514442, 33961781]; CASP8 (IntAct/BioGRID) [PMID 25640309]; CHEK2 (IntAct/BioGRID) [PMID 25640309]; CIB1 (BioGRID) [PMID 33961781]; CKAP4 (IntAct/BioGRID) [PMID 26186194, 28514442, 33961781]; CKAP5 (BioGRID) [PMID 26186194]; CLASP2 (IntAct/BioGRID) [PMID 26186194, 28514442, 33961781].
LYPD3 interacts with CLCN3 (BioGRID) [PMID 26186194, 33961781]; CLCN7 (IntAct/BioGRID) [PMID 26186194, 28514442, 33961781]; CLDND1 (IntAct/BioGRID) [PMID 26186194, 28514442, 33961781]; COMMD9 (IntAct/BioGRID) [PMID 26186194, 28514442, 33961781]; DCUN1D5 (IntAct/BioGRID) [PMID 26186194, 28514442]; DNAAF5 (BioGRID) [PMID 26186194]; DNAJC22 (BioGRID) [PMID 33961781]; DNM3 (IntAct/BioGRID) [PMID 26186194, 28514442, 33961781]; DPY19L1 (IntAct/BioGRID) [PMID 26186194, 28514442, 33961781]; EBP (IntAct/BioGRID) [PMID 28514442]; ECPAS (IntAct/BioGRID) [PMID 26186194, 28514442]; ECT2 (BioGRID) [PMID 31586073]; ELOVL4 (BioGRID) [PMID 26186194, 33961781]; ENDOD1 (IntAct/BioGRID) [PMID 26186194, 28514442, 33961781]; ERBB2 (IntAct/BioGRID) [PMID 25640309]; ESR2 (BioGRID) [PMID 29509190]; FASTKD2 (BioGRID) [PMID 26186194, 33961781]; FLVCR1 (IntAct/BioGRID) [PMID 26186194, 28514442, 33961781]; GALNT10 (IntAct/BioGRID) [PMID 26186194, 28514442, 33961781]; GBF1 (IntAct/BioGRID) [PMID 26186194, 28514442, 33961781]; GDPD5 (BioGRID) [PMID 26186194]; GHITM (IntAct/BioGRID) [PMID 26186194, 28514442, 33961781]; GNPAT (IntAct/BioGRID) [PMID 26186194, 28514442, 33961781]; GPAA1 (IntAct/BioGRID) [PMID 26186194, 28514442, 33961781]; HDAC6 (BioGRID) [PMID 35676659].
LYPD3 interacts with HEATR3 (IntAct/BioGRID) [PMID 26186194, 28514442]; HELLS (IntAct/BioGRID) [PMID 26186194, 28514442, 33961781]; HIP1R (IntAct/BioGRID) [PMID 26186194, 28514442]; HSDL1 (IntAct/BioGRID) [PMID 26186194, 28514442, 33961781]; IGF1R (IntAct/BioGRID) [PMID 25640309]; KIF14 (BioGRID) [PMID 31586073]; KIF20A (BioGRID) [PMID 31586073]; KIF23 (BioGRID) [PMID 31586073]; LAPTM4B (IntAct/BioGRID) [PMID 26186194, 28514442, 33961781]; LMBR1 (IntAct/BioGRID) [PMID 26186194, 28514442, 33961781]; LNPK (IntAct/BioGRID) [PMID 26186194, 28514442]; LPAR1 (IntAct/BioGRID) [PMID 26186194, 28514442, 33961781]; LSP1 (IntAct/BioGRID) [PMID 25640309]; MOS (BioGRID) [PMID 33961781]; MSLN (BioGRID) [PMID 33961781]; MTCH2 (IntAct/BioGRID) [PMID 26186194, 28514442]; MTOR (IntAct/BioGRID) [PMID 26186194, 28514442, 33961781]; MTX1 (IntAct/BioGRID) [PMID 26186194, 28514442, 33961781]; MYORG (IntAct/BioGRID) [PMID 26186194, 28514442, 33961781]; NCAPD2 (BioGRID) [PMID 26186194]; NCEH1 (IntAct/BioGRID) [PMID 26186194, 28514442, 33961781]; NDC1 (BioGRID) [PMID 26186194]; NEMP1 (BioGRID) [PMID 26186194, 33961781]; NR2F2 (IntAct/BioGRID) [PMID 26186194, 28514442, 33961781]; ORC5 (IntAct/BioGRID) [PMID 26186194, 28514442, 33961781].
LYPD3 interacts with PALB2 (IntAct/BioGRID) [PMID 25640309]; PCGF5 (IntAct/BioGRID) [PMID 27705803]; PDS5A (IntAct/BioGRID) [PMID 26186194, 28514442, 33961781]; PDS5B (IntAct/BioGRID) [PMID 26186194, 28514442, 33961781]; PEX11B (IntAct/BioGRID) [PMID 28514442]; PHTF1 (IntAct/BioGRID) [PMID 28514442]; PHTF2 (IntAct/BioGRID) [PMID 26186194, 28514442, 33961781]; PIGA (BioGRID) [PMID 26186194]; PIGK (BioGRID) [PMID 26186194, 33961781]; PIGS (BioGRID) [PMID 26186194, 33961781]; PIGT (BioGRID) [PMID 33961781]; PIGU (IntAct/BioGRID) [PMID 26186194, 28514442, 33961781]; PLAA (IntAct/BioGRID) [PMID 26186194, 28514442, 33961781]; PPM1D (IntAct/BioGRID) [PMID 25640309]; PRKN (BioGRID) [PMID 35256949]; PTPN1 (BioGRID) [PMID 26186194, 33961781]; PTPRJ (IntAct/BioGRID) [PMID 25640309]; QSOX1 (IntAct/BioGRID) [PMID 26186194, 28514442]; QSOX2 (BioGRID) [PMID 26186194]; RB1CC1 (IntAct/BioGRID) [PMID 25640309]; RBM26 (BioGRID) [PMID 26186194]; REEP1 (IntAct/BioGRID) [PMID 28514442, 33961781]; RFT1 (IntAct/BioGRID) [PMID 26186194, 28514442, 33961781]; RIGI (BioGRID) [PMID 32513696]; RUSF1 (BioGRID) [PMID 26186194].
LYPD3 interacts with SCAMP1 (IntAct/BioGRID) [PMID 26186194, 28514442, 33961781]; SCAMP3 (BioGRID) [PMID 33961781]; SEC11A (BioGRID) [PMID 33961781]; SEL1L3 (BioGRID) [PMID 33961781]; SLC30A7 (BioGRID) [PMID 26186194, 33961781]; SLC35B2 (BioGRID) [PMID 26186194]; SLC41A1 (IntAct/BioGRID) [PMID 26186194, 28514442, 33961781]; SLC44A1 (IntAct/BioGRID) [PMID 26186194, 28514442, 33961781]; SLC9A1 (IntAct/BioGRID) [PMID 26186194, 28514442, 33961781]; SLMAP (IntAct/BioGRID) [PMID 26186194, 28514442, 33961781]; SMAD4 (IntAct/BioGRID) [PMID 25640309]; SPCS1 (IntAct/BioGRID) [PMID 26186194, 28514442, 33961781]; STK11 (IntAct/BioGRID) [PMID 25640309]; STRN (IntAct/BioGRID) [PMID 26186194, 28514442, 33961781]; SYMPK (IntAct/BioGRID) [PMID 26186194, 28514442, 33961781]; TARBP1 (IntAct/BioGRID) [PMID 26186194, 28514442, 33961781]; TBRG4 (IntAct/BioGRID) [PMID 26186194, 28514442, 33961781]; TEX14 (IntAct/BioGRID) [PMID 32707033]; THADA (BioGRID) [PMID 26186194]; TMC4 (BioGRID) [PMID 33961781]; TMEM126A (BioGRID) [PMID 33961781]; TMEM214 (IntAct/BioGRID) [PMID 26186194, 28514442, 33961781]; TMEM245 (IntAct/BioGRID) [PMID 26186194, 28514442, 33961781]; TMEM67 (IntAct/BioGRID) [PMID 26186194, 28514442, 33961781]; TMEM94 (IntAct/BioGRID) [PMID 26186194, 28514442, 33961781].
LYPD3 interacts with TNPO2 (IntAct/BioGRID) [PMID 26186194, 28514442, 33961781]; TNPO3 (IntAct/BioGRID) [PMID 26186194, 28514442, 33961781]; TOMM40 (BioGRID) [PMID 26186194]; TPI1 (BioGRID) [PMID 35831314]; TRAPPC3 (BioGRID) [PMID 26186194]; TRAPPC5 (IntAct/BioGRID) [PMID 26186194, 28514442]; TTI2 (BioGRID) [PMID 26186194, 33961781]; UBE2Q1 (IntAct/BioGRID) [PMID 26186194, 28514442, 33961781]; USP22 (IntAct/BioGRID) [PMID 26186194, 28514442, 33961781]; USP24 (IntAct/BioGRID) [PMID 26186194, 28514442, 33961781]; VDAC3 (BioGRID) [PMID 26186194]; WFS1 (BioGRID) [PMID 26186194]; XPO6 (IntAct/BioGRID) [PMID 26186194, 28514442, 33961781]; XPO7 (IntAct/BioGRID) [PMID 26186194, 28514442, 33961781].